Organism: Mus musculus
Source: Gene Ontology annotations
Aspect: cellular component
Evidence codes: IBA biological aspect of ancestor; IDA direct assay; IEA electronic annotation; ISO sequence orthology; ISS sequence or structural similarity

Genes annotated directly (11):
- Chic2 (cysteine-rich hydrophobic domain 2): is active in, IBA | located in, IDA PMID:11257495
- Map6d1 (MAP6 domain containing 1): is active in, IBA | located in, IDA PMID:16837464
- App (amyloid beta precursor protein): located in, IDA PMID:23931995
- Stk26 (serine/threonine kinase 26): located in, IEA; ISO
- Gnrh1 (gonadotropin releasing hormone 1): located in, ISO; IEA
- Adam10 (a disintegrin and metallopeptidase domain 10): located in, ISS; IEA; ISO
- Ap1g2 (adaptor protein complex AP-1, gamma 2 subunit): located in, ISS; IEA; ISO
- Map6 (microtubule-associated protein 6): is active in, IBA
- Lrrk2 (leucine-rich repeat kinase 2): located in, IEA; ISO
- Copb1 (coatomer protein complex, subunit beta 1): located in, ISO; IEA
- Acr (acrosin prepropeptide): located in, ISO; IEA

Genes annotated directly: located in, ISO (10):
Bet1l Bsn Cubn Dop1a Erc2 Nucb1 Pclo Scfd1 Unc13a Vps41

Further genes annotated to more specific terms (79):
Vma12, Clba1, Synrg, Cope, Steap2, Zdhhc13, Cltb, Scyl1, Lyz2, Arf1, Rassf9, Bnip1, Copz1, Copb2, Tmed3, Ap1s1, Ap4b1, Ap1s3, Ap1m1, Rab8a, Ap2b1, Golga5, Copg2, Tgoln1, Ccdc88a,
Lyz1, Rab8b, Clrn1, Sppl2a, Dipk2a, Smn1, Kdelr3, Tmed10, Copa, Sec22b, Zdhhc17, Rab14, Ap1m2, Sppl3, Tgoln2, Atp7a, Slc2a4, Slc18a3, Kdelr1, Gopc, Ap1s2, Pi4ka, Arcn1, Cspg5, Copz2,
Furin, Sppl2b, Pacs1, Aftph, Spg21, Clta, Use1, Vma22, Igf2r, Itm2b, Kdelr2, Gnas, Rab27b, Sort1, Ap1b1, Tmed7, Cltc, Pacsin1, Rab12, Tmed2, Ap1g1, Gphr, Cideb, Sppl2c, Oca2,
Copg1, Nrgn, Actr1a, Rab13

GO term: Golgi-associated vesicle
Any vesicle associated with the Golgi complex and involved in mediating transport within the Golgi or between the Golgi and other parts of the cell.
Identifier: GO:0005798
Parent terms: is a cytoplasmic vesicle
Child terms with annotated genes: COPI-coated vesicle (32); trans-Golgi network transport vesicle (40); Golgi-associated vesicle membrane (50)
